Compound: floxuridine
Species: Homo sapiens
Database: DSigDB
Evidence: text mining of abstracts

Genes named with it (3):
- DDR2 (discoidin domain receptor tyrosine kinase 2): PMID 21658373, 21780905, 24296339, 21673071, 24478086, 19957099
- DUT (deoxyuridine triphosphatase): PMID 22404301, 21780905, 22172489, 22172489, 22339362, 22715973
- TYMS (thymidylate synthetase): PMID 24465816, 20626181, 24174494, 21658373, 23449220, 22172489
